dexmethylphenidate
Rattus norvegicus, DrugCentral

Targets (7):
- Slc6a2 (solute carrier family 6 member 2): pKi 6.57; transporter
- Drd3 (dopamine receptor D3): pIC50 7.08; gpcr
- Drd5 (dopamine receptor D5): pIC50 7.08; gpcr
- Drd1 (dopamine receptor D1): pIC50 7.08; gpcr
- Drd2 (dopamine receptor D2): pIC50 7.08; gpcr
- Slc6a3 (solute carrier family 6 member 3): pKi 7.13; transporter
- Drd4 (dopamine receptor D4): pIC50 7.08; gpcr
